Organism: Homo sapiens
Source: Gene Ontology annotations
Aspect: cellular component
Evidence codes: IEA electronic annotation

Genes annotated directly (1):
- FAM107A (family with sequence similarity 107 member A): is active in, IEA

GO term: presynaptic actin cytoskeleton
The actin cytoskeleton that is part of a presynapse.
Identifier: GO:0099143
Parent terms: is a actin cytoskeleton; is a presynaptic cytoskeleton
